Organism: Homo sapiens
Source: miEAA, miRTarBase mature

microRNAs (1):
- hsa-miR-10a-5p

microRNA set: C11orf63
